Relations of Homo sapiens FKBP8 in curated interaction databases, through Pathway Commons

FKBP8 interacts with AAAS (BioGRID) [PMID 32877691]; ABCB7 (BioGRID) [PMID 26344197]; ABCC1 (BioGRID) [PMID 22939629]; ABCD3 (BioGRID) [PMID 32877691]; ACBD3 (BioGRID) [PMID 32877691]; ACBD5 (BioGRID) [PMID 32877691]; ACSL3 (BioGRID) [PMID 32877691]; ADCK1 (IntAct/BioGRID) [PMID 32707033]; ADCK2 (IntAct/BioGRID) [PMID 32707033]; ADCY9 (BioGRID) [PMID 32877691]; ADRB2 (BioGRID) [PMID 23798571]; ADRM1 (BioGRID) [PMID 17573772]; AFG3L2 (BioGRID) [PMID 32877691]; AIFM1 (BioGRID) [PMID 34079125]; AKAP1 (BioGRID) [PMID 32877691, 34079125]; ALDH3A2 (BioGRID) [PMID 32877691]; ALG3 (IntAct) [PMID 29547901]; ANAPC2 (BioGRID) [PMID 34079125]; ANK1 (BioGRID) [PMID 33961781]; ANKLE2 (BioGRID) [PMID 32877691]; ANKMY2 (IntAct/BioGRID) [PMID 27770548, 28514442, 32877691, 33961781]; APBB1 (BioGRID) [PMID 32877691]; ARAF (BioGRID) [PMID 29777862]; ARF6 (BioGRID) [PMID 34079125]; ARFGAP3 (BioGRID) [PMID 32877691].
FKBP8 interacts with ARHGEF5 (BioGRID) [PMID 21988832]; ARL10 (BioGRID) [PMID 35844135]; ARL13B (IntAct/BioGRID) [PMID 32296183]; ARMC10 (BioGRID) [PMID 32877691]; ARMCX4 (BioGRID) [PMID 32877691]; ARMCX5 (BioGRID) [PMID 35271311]; ASB14 (BioGRID) [PMID 33961781]; ATF6 (BioGRID) [PMID 32877691]; ATG2A (IntAct) [PMID 31412244]; ATP13A2 (IntAct/BioGRID) [PMID 22645275]; ATP2A1 (BioGRID) [PMID 34079125]; ATP6AP1 (BioGRID) [PMID 32877691]; ATP6AP2 (IntAct/BioGRID) [PMID 26496610, 32877691]; ATP6V1F (BioGRID) [PMID 32877691]; ATPAF1 (BioGRID) [PMID 32877691]; AUP1 (BioGRID) [PMID 32877691]; B2M (IntAct) [PMID 28169297]; B3GAT1 (BioGRID) [PMID 34079125]; BABAM2 (IntAct/BioGRID) [PMID 19615732]; BASP1 (BioGRID) [PMID 32877691]; BCAP31 (BioGRID) [PMID 32877691, 34079125]; BCL2 (IntAct/BioGRID/HPRD) [PMID 12510191, 15733859, 15905180, 15990872, 17379601, 17942410 and 1 more]; BCL2L1 (IntAct/BioGRID/HPRD) [PMID 12510191, 15733859]; BCL2L13 (BioGRID) [PMID 32877691]; BCL2L14 (IntAct/BioGRID) [PMID 30833792].
FKBP8 interacts with BNIPL (BioGRID) [PMID 21988832]; BRD1 (BioGRID) [PMID 31753913]; BSG (BioGRID) [PMID 34709727]; C9orf72 (BioGRID) [PMID 32877691]; CACYBP (IntAct/BioGRID) [PMID 25036637, 35271311]; CALM1 (BIND/BioGRID) [PMID 15990872, 17379601, 17942410]; CALM2 (BIND/IntAct/BioGRID) [PMID 15757646, 15990872, 17379601, 17942410]; CALM3 (BIND/BioGRID) [PMID 15990872, 17379601, 17942410]; CAMK2A (BioGRID) [PMID 15757646]; CAMLG (BioGRID) [PMID 32877691]; CANX (BioGRID) [PMID 35271311]; CAPZB (BioGRID) [PMID 35271311]; CCDC115 (BioGRID) [PMID 32877691]; CCDC47 (BioGRID) [PMID 32877691, 35271311]; CCDC8 (BioGRID) [PMID 24711643]; CCNF (BioGRID) [PMID 36114006]; CD74 (IntAct/BioGRID) [PMID 30833792]; CD79A (IntAct/BioGRID) [PMID 32296183]; CDC37 (BioGRID) [PMID 35271311]; CDC42 (BioGRID) [PMID 31871319]; CDCA3 (BioGRID) [PMID 32877691]; CDK20 (IntAct/BioGRID) [PMID 23602568, 28534518, 32707033, 33961781]; CDK5RAP3 (BioGRID) [PMID 32877691]; CDKAL1 (BioGRID) [PMID 32877691]; CFAP298 (BioGRID) [PMID 35271311].
FKBP8 interacts with CFTR (IntAct/BioGRID) [PMID 26618866, 31324722, 36012204]; CHMP2B (BioGRID) [PMID 32877691]; CHMP7 (BioGRID) [PMID 32877691]; CIAO2A (BioGRID) [PMID 33961781]; CIDEB (IntAct/BioGRID) [PMID 32296183]; CISD1 (BioGRID) [PMID 32877691]; CISD2 (BioGRID) [PMID 32877691]; CKAP4 (BioGRID) [PMID 32877691, 34079125]; CLCC1 (BioGRID) [PMID 32877691]; CLCN1 (BioGRID) [PMID 27580824]; CLEC16A (BioGRID) [PMID 36538041]; CLN3 (BioGRID) [PMID 23464991]; CLN6 (BioGRID) [PMID 32877691]; CNPY3 (BioGRID) [PMID 36966971]; COPA (BioGRID) [PMID 32877691]; COPS5 (BioGRID) [PMID 31950832]; COQ9 (BioGRID) [PMID 27499296]; COX15 (BioGRID) [PMID 32877691]; CRYBG3 (BioGRID) [PMID 32877691]; CSNK1E (BioGRID) [PMID 32877691]; CUL3 (IntAct/BioGRID) [PMID 21145461, 35563538]; CUL4A (BioGRID) [PMID 27580824]; CUL4B (BioGRID) [PMID 27580824]; CXCR2 (IntAct/BioGRID) [PMID 32296183]; CYB561 (IntAct/BioGRID) [PMID 32296183].
FKBP8 interacts with CYBRD1 (IntAct/BioGRID) [PMID 32296183]; DAD1 (BioGRID) [PMID 35271311]; DDOST (BioGRID) [PMID 32877691, 35271311]; DDR2 (IntAct/BioGRID) [PMID 35384245]; DDRGK1 (BioGRID) [PMID 32877691]; DENND1B (BioGRID) [PMID 33961781]; DERL1 (BioGRID) [PMID 34079125]; DGKE (BioGRID) [PMID 32877691]; DHFR2 (BioGRID) [PMID 34079125]; DHODH (BioGRID) [PMID 22939629]; DIP2B (BioGRID) [PMID 32877691]; DNAH12 (BioGRID) [PMID 33961781]; DNAJA1 (BioGRID) [PMID 33957083]; DNAJA2 (BioGRID) [PMID 33957083]; DNAJA3 (BioGRID) [PMID 33957083]; DNAJA4 (BioGRID) [PMID 33957083]; DNAJB1 (BioGRID) [PMID 33957083]; DNAJB2 (BioGRID) [PMID 33957083]; DNAJB5 (BioGRID) [PMID 33957083]; DNAJB6 (BioGRID) [PMID 33957083, 35271311]; DNAJB7 (BioGRID) [PMID 33957083]; DNAJB8 (BioGRID) [PMID 33957083]; DNAJC1 (BioGRID) [PMID 33957083]; DNAJC11 (BioGRID) [PMID 33957083]; DNAJC14 (BioGRID) [PMID 33957083].
FKBP8 interacts with DNAJC16 (BioGRID) [PMID 33957083]; DNAJC17 (BioGRID) [PMID 33957083]; DNAJC25 (BioGRID) [PMID 33957083]; DNAJC3 (BioGRID) [PMID 33957083]; DNAJC30 (BioGRID) [PMID 33957083]; DNAJC5 (BioGRID) [PMID 33957083]; DNM1L (BioGRID) [PMID 32877691]; DVL2 (BioGRID) [PMID 36398662]; DYRK4 (IntAct/BioGRID) [PMID 32707033]; EBP (IntAct/BioGRID) [PMID 32296183]; EEF1AKMT3 (BioGRID) [PMID 33961781]; EGFR (IntAct/BioGRID) [PMID 20029029, 31980649]; EGLN1 (IntAct/BioGRID) [PMID 17353276, 19147576, 19546213, 21559462, 23413029, 24711448 and 3 more]; EGLN3 (IntAct/BioGRID) [PMID 17986458, 26972000]; EHBP1 (BioGRID) [PMID 32877691]; EIF2AK3 (BioGRID) [PMID 32877691]; ELAC2 (BioGRID) [PMID 32877691]; ELOVL4 (IntAct/BioGRID) [PMID 32296183]; ELOVL5 (BioGRID) [PMID 34079125]; EMC1 (BioGRID) [PMID 27342126, 32877691]; EMC2 (BioGRID) [PMID 32877691]; EMC3 (BioGRID) [PMID 32877691]; EMC4 (BioGRID) [PMID 32877691]; EMC8 (BioGRID) [PMID 32877691]; EMD (BioGRID) [PMID 32877691, 34079125].
FKBP8 interacts with EP300 (BioGRID) [PMID 33742100]; ERBB2 (IntAct/BioGRID) [PMID 31980649, 35384245]; ERGIC1 (BioGRID) [PMID 34079125]; ERGIC2 (BioGRID) [PMID 34079125]; ERGIC3 (IntAct/BioGRID) [PMID 32296183]; ESPL1 (BioGRID) [PMID 32877691]; ESR1 (IntAct/BioGRID) [PMID 31527615]; ESR2 (BioGRID) [PMID 29509190]; ESYT1 (BioGRID) [PMID 32877691]; ESYT2 (BioGRID) [PMID 32877691]; EVC2 (IntAct/BioGRID) [PMID 26638075]; EXD2 (BioGRID) [PMID 32877691]; EZH2 (BioGRID) [PMID 36517590]; FAF2 (BioGRID) [PMID 32877691]; FAM174A (IntAct/BioGRID) [PMID 32296183]; FAM241A (BioGRID) [PMID 35271311]; FBXL4 (BioGRID) [PMID 32877691]; FBXW7 (BioGRID) [PMID 29346117]; FGF14 (IntAct/BioGRID) [PMID 32296183]; FHIP2B (IntAct/BioGRID) [PMID 34882091]; FIS1 (BioGRID) [PMID 32877691]; FKBP5 (BioGRID) [PMID 35271311]; FKBP6 (IntAct) [PMID 26567527]; FNDC3A (BioGRID) [PMID 32877691]; FSCN1 (BioGRID) [PMID 31298480].
FKBP8 interacts with GGH (BioGRID) [PMID 33961781]; GJD3 (BioGRID) [PMID 34079125]; GK (BioGRID) [PMID 32877691]; GNB1 (BioGRID) [PMID 32877691, 35271311]; GNB5 (BioGRID) [PMID 35271311]; GNG5 (BioGRID) [PMID 35271311]; GOLGA3 (BioGRID) [PMID 32877691]; GP9 (BioGRID) [PMID 33961781]; GPR37 (IntAct/BioGRID) [PMID 28298427]; GRAMD1A (BioGRID) [PMID 32877691]; GRK6 (IntAct/BioGRID) [PMID 32707033]; GRK7 (IntAct/BioGRID) [PMID 32707033]; HACD3 (IntAct) [PMID 18160438]; HAX1 (BioGRID) [PMID 32877691]; HK1 (BioGRID) [PMID 32877691]; HPS3 (BioGRID) [PMID 35271311]; HSD17B11 (BioGRID) [PMID 34079125]; HSD3B7 (BioGRID) [PMID 34079125]; HSP90AA1 (IntAct/BioGRID) [PMID 17024179, 17379601, 21360678, 35271311]; HSP90AB1 (IntAct/BioGRID) [PMID 25036637, 35271311]; HSP90AB2P (BioGRID) [PMID 35271311]; HSP90AB4P (BioGRID) [PMID 35271311]; HSPA14 (BioGRID) [PMID 33957083]; HSPA1L (BioGRID) [PMID 33957083]; HSPA2 (BioGRID) [PMID 33957083].
FKBP8 interacts with HSPBP1 (IntAct/BioGRID) [PMID 25036637]; ILK (IntAct/BioGRID) [PMID 32707033]; IMMT (BioGRID) [PMID 32877691]; INF2 (BioGRID) [PMID 32877691]; INSRR (BioGRID) [PMID 33961781]; IRAK1 (IntAct/BioGRID) [PMID 32707033]; IRF3 (BioGRID) [PMID 30267576]; ITPR1 (BioGRID) [PMID 32877691]; ITPR2 (BioGRID) [PMID 32877691]; ITPR3 (BioGRID) [PMID 32877691]; ITPRID2 (BioGRID) [PMID 32877691]; JAGN1 (IntAct/BioGRID) [PMID 32296183]; JPH1 (BioGRID) [PMID 32877691]; JUN (IntAct) [PMID 25609649]; KCNH2 (BioGRID) [PMID 17569659]; KCNK3 (IntAct) [PMID 36012204]; KLK15 (BioGRID) [PMID 33961781]; KRTCAP2 (BioGRID) [PMID 35271311]; KTN1 (BioGRID) [PMID 32877691]; LAMP3 (BioGRID) [PMID 34079125]; LARP4 (BioGRID) [PMID 32877691]; LATS2 (IntAct/BioGRID) [PMID 32707033]; LBR (BioGRID) [PMID 32877691]; LEMD3 (BioGRID) [PMID 32877691]; LIMK2 (IntAct/BioGRID) [PMID 32707033].
FKBP8 interacts with LMAN1 (BioGRID) [PMID 32877691, 34079125]; LMBR1L (BioGRID) [PMID 31073040]; LMNB2 (BioGRID) [PMID 32877691]; LNPK (BioGRID) [PMID 34079125]; LRRC49 (BioGRID) [PMID 32877691]; LRRC59 (BioGRID) [PMID 32877691, 34079125]; LRRC61 (BioGRID) [PMID 33957083]; LSG1 (BioGRID) [PMID 32877691]; MACO1 (BioGRID) [PMID 32877691]; MAGT1 (BioGRID) [PMID 32877691, 35271311]; MAP1B (BioGRID) [PMID 35777956]; MAP1LC3B (BioGRID) [PMID 31006538]; MAP2K7 (IntAct/BioGRID) [PMID 32707033]; MAP3K12 (BioGRID) [PMID 35101451]; MAPK14 (IntAct/HPRD) [PMID 16169070]; MAPK4 (IntAct/BioGRID) [PMID 32707033]; MARCHF1 (BioGRID) [PMID 32877691]; MARCHF2 (BioGRID) [PMID 32877691]; MARCHF5 (BioGRID) [PMID 32877691]; MARCKS (BioGRID) [PMID 34079125]; MAVS (BioGRID) [PMID 30267576, 32877691]; MFF (BioGRID) [PMID 32877691]; MFN2 (BioGRID) [PMID 32877691]; MFSD14B (IntAct/BioGRID) [PMID 32296183]; MFSD4A (BioGRID) [PMID 33961781].
FKBP8 interacts with MGST3 (IntAct/BioGRID) [PMID 29568061]; MIA3 (BioGRID) [PMID 32877691]; MIGA1 (BioGRID) [PMID 32877691]; MLH1 (IntAct/BioGRID) [PMID 26496610]; MLST8 (BioGRID) [PMID 17991864]; MLX (BioGRID) [PMID 32877691]; MMGT1 (BioGRID) [PMID 32877691]; MOB3C (BioGRID) [PMID 37536630]; MOSPD2 (BioGRID) [PMID 32877691]; MRPL11 (BioGRID) [PMID 22939629]; MRPL15 (BioGRID) [PMID 22939629]; MTCH1 (BioGRID) [PMID 32877691]; MTCH2 (BioGRID) [PMID 32877691]; MTDH (BioGRID) [PMID 32877691]; MTFR1 (BioGRID) [PMID 32877691]; MTFR2 (BioGRID) [PMID 32877691]; MTG2 (BioGRID) [PMID 32877691]; MTMR11 (IntAct/BioGRID) [PMID 27880917]; MTNAP1 (BioGRID) [PMID 32877691]; MTOR (BioGRID) [PMID 17991864, 24205284]; MTX2 (BioGRID) [PMID 32877691]; MXRA7 (BioGRID) [PMID 32877691]; MYO19 (BioGRID) [PMID 32877691]; MYO3B (IntAct/BioGRID) [PMID 32707033]; NAV1 (BioGRID) [PMID 32877691].
FKBP8 interacts with NBAS (BioGRID) [PMID 32877691]; NDC1 (BioGRID) [PMID 32877691]; NDUFB10 (BioGRID) [PMID 22939629]; NEK11 (IntAct/BioGRID) [PMID 32707033]; NFKB1 (IntAct) [PMID 25609649]; NNT (BioGRID) [PMID 22939629]; NRP1 (BioGRID) [PMID 34709727]; NTRK1 (IntAct/BioGRID) [PMID 35384245]; NUDC (BioGRID) [PMID 35271311]; NUDCD3 (IntAct) [PMID 25036637]; NUP107 (BioGRID) [PMID 32877691]; NUP133 (BioGRID) [PMID 32877691]; NUP155 (BioGRID) [PMID 32877691, 34079125]; NUP160 (BioGRID) [PMID 32877691]; OCIAD1 (BioGRID) [PMID 32877691]; OGT (BioGRID) [PMID 32994395]; OPA1 (BioGRID) [PMID 32877691]; OSBPL11 (BioGRID) [PMID 32877691]; OSBPL8 (BioGRID) [PMID 32877691]; OST4 (BioGRID) [PMID 35271311]; OSTC (BioGRID) [PMID 35271311]; OTULINL (BioGRID) [PMID 31056421]; P2RY6 (IntAct/BioGRID) [PMID 30833792]; PANK4 (BioGRID) [PMID 32877691]; PANX1 (BioGRID) [PMID 34079125].
FKBP8 interacts with PDCL (IntAct/BioGRID) [PMID 25036637, 32877691, 35271311]; PDE3B (BioGRID) [PMID 32877691]; PDZD8 (BioGRID) [PMID 32877691]; PEX12 (IntAct/BioGRID) [PMID 32296183]; PEX14 (BioGRID) [PMID 32877691, 34079125]; PEX3 (BioGRID) [PMID 34079125]; PEX5 (BioGRID) [PMID 32877691]; PGRMC1 (BioGRID) [PMID 22939629]; PGRMC2 (BioGRID) [PMID 32877691]; PHB2 (BioGRID) [PMID 34079125]; PIGH (BioGRID) [PMID 33961781]; PIGU (BioGRID) [PMID 32877691]; PKN3 (IntAct/BioGRID) [PMID 32707033]; PLEKHA4 (BioGRID) [PMID 31091453]; PLEKHH1 (BioGRID) [PMID 35271311]; PLGRKT (IntAct) [PMID 29568061]; PLN (IntAct/BioGRID) [PMID 32296183]; PLXNB2 (BioGRID) [PMID 32877691]; POR (BioGRID) [PMID 35271311]; PPP1R15B (BioGRID) [PMID 32877691]; PPP3CA (HPRD) [PMID 12510191]; PPP4R3B (BioGRID) [PMID 35831314]; PREB (BioGRID) [PMID 32877691]; PRKACA (BioGRID) [PMID 32877691, 33957083]; PRKACG (IntAct/BioGRID) [PMID 32707033].
FKBP8 interacts with PRKAR2A (BioGRID) [PMID 32877691]; PRKAR2B (BioGRID) [PMID 32877691]; PRKDC (BioGRID) [PMID 35271311]; PRKN (BioGRID) [PMID 35256949, 35509820]; PSEN1 (BioGRID) [PMID 15905180]; PSEN2 (BioGRID) [PMID 15905180]; PSMA1 (BioGRID) [PMID 17573772]; PSMA2 (BioGRID) [PMID 17573772]; PSMA3 (BioGRID) [PMID 17573772]; PSMA4 (BioGRID) [PMID 17573772]; PSMA5 (BioGRID) [PMID 17573772]; PSMA6 (BioGRID) [PMID 17573772]; PSMA7 (BioGRID) [PMID 17573772]; PSMB1 (BioGRID) [PMID 17573772]; PSMB2 (BioGRID) [PMID 17573772]; PSMB3 (BioGRID) [PMID 17573772]; PSMB5 (BioGRID) [PMID 17573772]; PSMB7 (BioGRID) [PMID 17573772]; PSMC1 (BioGRID) [PMID 17573772, 19546213]; PSMC2 (BioGRID) [PMID 17573772]; PSMC3 (BioGRID) [PMID 17573772]; PSMC4 (BioGRID) [PMID 17573772, 35271311]; PSMC5 (BioGRID) [PMID 17573772, 35271311]; PSMC6 (BioGRID) [PMID 17573772]; PSMD1 (BioGRID) [PMID 17573772].
FKBP8 interacts with PSMD11 (BioGRID) [PMID 17573772]; PSMD12 (BioGRID) [PMID 17573772]; PSMD13 (BioGRID) [PMID 17573772]; PSMD14 (BioGRID) [PMID 17573772]; PSMD2 (IntAct/BioGRID) [PMID 17573772, 19546213, 25036637]; PSMD3 (BioGRID) [PMID 17573772]; PSMD4 (BioGRID) [PMID 17573772]; PSMD6 (BioGRID) [PMID 17573772]; PSMD7 (BioGRID) [PMID 17573772]; PTGES3 (IntAct/BioGRID) [PMID 25036637, 35271311]; PTPMT1 (IntAct/BioGRID) [PMID 27880917]; PTPN1 (BioGRID) [PMID 32877691]; PTPRK (BioGRID) [PMID 17573772]; PTRH2 (BioGRID) [PMID 29568061]; PXMP2 (BioGRID) [PMID 34079125]; RAB29 (BioGRID) [PMID 32877691]; RAB35 (BioGRID) [PMID 34079125]; RAB3B (BioGRID) [PMID 34079125]; RAB3GAP1 (BioGRID) [PMID 32877691]; RAB3GAP2 (BioGRID) [PMID 32877691]; RAB5C (BioGRID) [PMID 34079125]; RAB7A (BioGRID) [PMID 34432599]; RAB9A (BioGRID) [PMID 34079125]; RABL3 (BioGRID) [PMID 32877691]; RAC2 (BioGRID) [PMID 31871319].
FKBP8 interacts with RAC3 (BioGRID) [PMID 31871319]; RB1CC1 (BioGRID) [PMID 34226595]; REEP5 (BioGRID) [PMID 34079125]; RETREG1 (BioGRID) [PMID 32877691]; RETREG3 (IntAct/BioGRID) [PMID 32296183]; RHBDD2 (IntAct/BioGRID) [PMID 32296183]; RHEB (BioGRID) [PMID 17991864]; RHOA (BioGRID) [PMID 31871319]; RHOC (BioGRID) [PMID 31871319]; RHOD (BioGRID) [PMID 31871319]; RHOG (BioGRID) [PMID 31871319]; RHOH (BioGRID) [PMID 31871319]; RHOT2 (BioGRID) [PMID 32877691]; RICTOR (BioGRID) [PMID 17991864]; RIGI (BioGRID) [PMID 30267576]; RIPK4 (IntAct/BioGRID) [PMID 26972000]; RMDN3 (BioGRID) [PMID 32877691]; RND2 (BioGRID) [PMID 31871319]; RPAP3 (BioGRID) [PMID 35271311]; RPN1 (BioGRID) [PMID 32788342, 32877691, 34079125, 35271311]; RPN2 (BioGRID) [PMID 34079125, 35271311]; RPS6KB2 (BioGRID) [PMID 25324306]; RPTOR (BioGRID) [PMID 17991864]; RRBP1 (BioGRID) [PMID 32877691]; RUFY1 (BioGRID) [PMID 36282215].
FKBP8 interacts with RUVBL1 (BioGRID) [PMID 35271311]; RUVBL2 (BioGRID) [PMID 35271311]; SAMM50 (BioGRID) [PMID 32877691]; SCFD1 (BioGRID) [PMID 32877691]; SCFD2 (BioGRID) [PMID 32877691]; SCHIP1 (IntAct) [PMID 20195357]; SCN3B (IntAct/BioGRID) [PMID 32296183]; SEC22B (BioGRID) [PMID 32877691]; SEC61B (BioGRID) [PMID 34079125, 35271311]; SEC62 (BioGRID) [PMID 34079125]; SEC63 (BioGRID) [PMID 32877691, 33957083]; SEM1 (BioGRID) [PMID 35271311]; SFXN1 (BioGRID) [PMID 34079125]; SHANK3 (IntAct/BioGRID) [PMID 21653829]; SKIC3 (BioGRID) [PMID 35271311]; SLC10A6 (IntAct/BioGRID) [PMID 32296183]; SLC25A46 (BioGRID) [PMID 32877691]; SLC25A51 (BioGRID) [PMID 32877691]; SLC30A9 (BioGRID) [PMID 32877691]; SLC33A1 (BioGRID) [PMID 32877691]; SLC35A5 (IntAct/BioGRID) [PMID 32296183]; SLC35B1 (IntAct/BioGRID) [PMID 32296183]; SMCR8 (BioGRID) [PMID 32877691]; SMO (IntAct/BioGRID) [PMID 28298427]; SMPD4 (BioGRID) [PMID 32877691].
FKBP8 interacts with SNAP29 (BioGRID) [PMID 32877691]; SNAP47 (BioGRID) [PMID 32877691]; SND1 (BioGRID) [PMID 32877691]; SOAT1 (BioGRID) [PMID 32877691]; SPCS3 (BioGRID) [PMID 32877691]; SPRTN (BioGRID) [PMID 33567341]; SRP54 (BioGRID) [PMID 32877691]; SRPRA (BioGRID) [PMID 32877691]; SSR1 (BioGRID) [PMID 22939629, 34079125]; ST7 (BioGRID) [PMID 29395067, 32877691]; STBD1 (BioGRID) [PMID 32877691]; STIM1 (BioGRID) [PMID 32877691, 34079125]; STIM2 (BioGRID) [PMID 32877691]; STIP1 (BioGRID) [PMID 33239621, 35271311]; STK32C (IntAct/BioGRID) [PMID 32707033]; STT3A (BioGRID) [PMID 35271311]; STT3B (BioGRID) [PMID 32877691, 35271311]; STX18 (BioGRID) [PMID 32877691]; STX4 (BioGRID) [PMID 34079125]; STX5 (BioGRID) [PMID 32877691]; SUGT1 (IntAct/BioGRID) [PMID 25036637, 35271311]; SUN1 (BioGRID) [PMID 32877691]; SURF1 (BioGRID) [PMID 22939629]; SYNE1 (BioGRID) [PMID 32877691]; SYNE2 (BioGRID) [PMID 32877691].
FKBP8 interacts with SYNM (BioGRID) [PMID 32877691]; TACC1 (BioGRID) [PMID 32877691]; TACC2 (BioGRID) [PMID 32877691]; TANC1 (BioGRID) [PMID 32877691]; TBC1D32 (BioGRID) [PMID 32060556]; TCTN2 (IntAct/BioGRID) [PMID 26638075]; TCTN3 (IntAct/BioGRID) [PMID 26638075]; TDRKH (BioGRID) [PMID 32877691]; TERF1 (IntAct/BioGRID) [PMID 21044950]; TEX2 (BioGRID) [PMID 32877691]; TEX264 (BioGRID) [PMID 32877691]; TIMM29 (BioGRID) [PMID 32877691]; TLCD3A (BioGRID) [PMID 33961781]; TMEM106A (BioGRID) [PMID 33961781]; TMEM131 (BioGRID) [PMID 32877691]; TMEM14B (IntAct/BioGRID) [PMID 32296183]; TMEM199 (BioGRID) [PMID 32877691]; TMEM214 (BioGRID) [PMID 32877691]; TMEM216 (IntAct/BioGRID) [PMID 26638075]; TMEM254 (IntAct/BioGRID) [PMID 32296183]; TMEM258 (BioGRID) [PMID 26472760]; TMEM31 (BioGRID) [PMID 32296183]; TMEM43 (IntAct/BioGRID) [PMID 32296183]; TMEM45B (IntAct/BioGRID) [PMID 32296183]; TMEM80 (IntAct/BioGRID) [PMID 32296183].
FKBP8 interacts with TMEM9B (BioGRID) [PMID 33961781]; TMPO (BioGRID) [PMID 34079125]; TMPRSS11B (BioGRID) [PMID 34709727]; TMPRSS4 (BioGRID) [PMID 34709727]; TMPRSS5 (BioGRID) [PMID 33961781]; TMT1A (BioGRID) [PMID 34079125]; TMX1 (IntAct/BioGRID) [PMID 32296183, 32877691]; TOMM20 (IntAct/BioGRID) [PMID 29568061, 35271311]; TOMM22 (IntAct/BioGRID) [PMID 22939629, 29568061]; TOMM40 (BioGRID) [PMID 35271311]; TOMM5 (BioGRID) [PMID 35271311]; TOP2A (BioGRID) [PMID 35271311]; TOR1AIP1 (BioGRID) [PMID 32877691]; TRIM13 (BioGRID) [PMID 32877691]; TRIM67 (BioGRID) [PMID 36215168]; TRPM7 (BioGRID) [PMID 32877691]; TTC17 (BioGRID) [PMID 32877691]; TTF2 (BioGRID) [PMID 32877691]; TTLL5 (BioGRID) [PMID 32877691]; UBC (BioGRID) [PMID 17573772]; UBE2J1 (BioGRID) [PMID 32877691]; UBXN4 (BioGRID) [PMID 32877691]; UFL1 (BioGRID) [PMID 32807901, 32877691]; ULK4 (IntAct/BioGRID) [PMID 32707033]; UQCRC1 (BioGRID) [PMID 22939629].
FKBP8 interacts with UQCRC2 (BioGRID) [PMID 22939629]; UQCRFS1 (BioGRID) [PMID 22939629]; USE1 (BioGRID) [PMID 32877691]; USP19 (IntAct/BioGRID) [PMID 19615732, 32877691]; USP30 (BioGRID) [PMID 32877691]; VANGL1 (BioGRID) [PMID 32877691]; VAPA (IntAct/BioGRID) [PMID 26496610, 32877691, 35271311]; VAPB (BioGRID) [PMID 32877691]; VDAC1 (BioGRID) [PMID 35271311]; VDAC2 (BioGRID) [PMID 35271311]; VDAC3 (BioGRID) [PMID 35271311]; VEZT (BioGRID) [PMID 32877691]; VHL (IntAct/BioGRID) [PMID 17986458]; VIRMA (BioGRID) [PMID 29507755]; VMA21 (BioGRID) [PMID 32877691]; VPS13A (BioGRID) [PMID 32877691]; VPS13D (BioGRID) [PMID 32877691]; VPS33A (BioGRID) [PMID 29778605]; VRK2 (BioGRID) [PMID 32877691]; WDR41 (BioGRID) [PMID 32877691]; WWOX (BioGRID) [PMID 30619736]; XRCC3 (IntAct/BioGRID) [PMID 26496610]; YKT6 (BioGRID) [PMID 32877691]; YME1L1 (BioGRID) [PMID 22939629]; ZC3HAV1 (BioGRID) [PMID 32877691].
FKBP8 interacts with ZDBF2 (BioGRID) [PMID 32877691]; ZFPL1 (IntAct/BioGRID) [PMID 32296183]; ZFYVE27 (IntAct) [PMID 17082457, 18459960]; ZRANB1 (BioGRID) [PMID 35944360].
FKBP8 is in a complex with BCL2 (CORUM) [PMID 15990872]; CALM1 (CORUM) [PMID 15990872, 17379601]; CALM2 (CORUM) [PMID 15990872, 17379601]; CALM3 (CORUM) [PMID 15990872, 17379601]; HSP90AA1 (CORUM) [PMID 17379601].